Organism: Mus musculus
Source: MSigDB 2026.2.Mm, GO biological process

Members (147):
Abcd3 Ppara Adipoq Hacl1 Aig1 Cyp26a1 Lpin3 Pex5 Adtrp Kyat3 Abhd3 Lep Eci1 Acaa2 Ces1g Fabp1 Eci2 Ldhd Pex2 Hadh Hsd17b4 Crot Etfdh Cyp4f40 Slc16a3
Cyp4f14 Acoxl Acaa1a Lpin1 Hao1 Gcdh Etfbkmt Tysnd1 Ces1a Mtor Decr1 Cyp4a29 Lonp2 Phyh Acacb Ces1h Cyp4f15 Etfb Ppard Lipe Acads Abcb11 Cyp4a32 Ehhadh Mlycd
Acox2 Acsbg2 Sult2a8 Ces1f Mtln Acaa1b Echs1 Hsd17b10 Slc27a4 Acox1 Faah Slc16a1 Acat1 Cnr1 Cyp4a30b Twist1 Cyp4a12a Cyp2w1 Ldhal6b Fah Acox3 Irs2 Auh Echdc1 Aldh1l2
Pex7 Mfsd2a Irs1 Eci3 Cyp4a14 Sord Dlat Pccb Acsl5 Lpin2 Bdh2 Obp2a Agxt Acadm Cyp4f18 Xylb Cpt2 Cpt1b Ces1e Ldha Sesn2 Slc27a2 Abhd2 Cyp4a12b Ces1b
Dcxr Acot7 Trp53 Ivd Abcd4 Kyat1 Acad11 Ldhb Etfa Slc25a17 Pon3 Pex13 Hadhb Cpt1a Decr2 Ilvbl Acadvl Hadha Cyp26b1 Ech1 Acadl Hoga1 Ldhc Scp2 Cryl1
Abcd1 Acad12 Plin5 Ces1c Akt1 Abcd2 Cyp4a31 Ces1d Cyp4a10 Htt Echdc2 Cyp26c1 Tigar Akr1a1 Acot8 Plin3 Agxt2 Crat Actn3 Acad10 Akt2 Slc25a12

Gene list: GOBP_MONOCARBOXYLIC_ACID_CATABOLIC_PROCESS
monocarboxylic acid catabolic process
Exact source: GO:0072329
